right atrial isomerism
Homo sapiens, GenCC gene-disease validity submissions

Identifier: MONDO:0008832

Genes (7):
- SMAD2 (SMAD family member 2): supportive (autosomal recessive, Orphanet) PMID:30157302
- CFC1 (cryptic, EGF-CFC family member 1): supportive (autosomal recessive, Orphanet) PMID:21864452
- GDF1 (growth differentiation factor 1): limited (autosomal recessive, Ambry Genetics); strong (autosomal recessive, Labcorp Genetics (formerly Invitae)) PMID:10700179 PMID:17924340; supportive (autosomal recessive, Orphanet) PMID:20413652; strong (autosomal recessive, PanelApp Australia) PMID:32144877
- MMP21 (matrix metallopeptidase 21): supportive (autosomal recessive, Orphanet) PMID:26429889 PMID:26437028
- ZIC3 (Zic family zinc finger 3): supportive (autosomal recessive, Orphanet) PMID:29442328
- NODAL (nodal growth differentiation factor): supportive (autosomal recessive, Orphanet) PMID:19064609
- ACVR2B (activin A receptor type 2B): supportive (autosomal recessive, Orphanet) PMID:30622330
